Gene list: Rheumatism
Species: Homo sapiens
Database: Harmonizome dataset DisGeNET Gene-Disease Associations
Link: https://www.disgenet.org/browser/0/1/0/C0035435
Set type: disease
Association: gene-disease associations curated from genetic association studies
Measurement: genetic association by data aggregation from genome-wide association and other genetic association studies

Genes (187):
ABCB1, ACAD8, ACR, ADAM17, AGBL2, AHSA1, AIMP2, AKNA, ALB, ANP32B, APOH, BAK1, BTBD8, BTG3, C2, C3, CALR, CAST, CCR4, CD22, CD5L, CD69, CDH11, CFH, CFHR1,
CHRM3, CIC, CISH, CMKLR1, CR2, CRK, CRP, CRYGD, CTLA4, CX3CL1, CXCL10, CXCL8, CXCR1, CXCR2, CXCR3, CXCR5, CYBB, DES, DNMT1, EDNRA, ELANE, EMP1, ENTPD1, ERAP1, ETS1,
F2RL1, F3, FAM167A, FAS, FCGR3A, FOLR2, FRZB, FSTL1, FSTL3, FZD4, GABPA, GCA, GOLGB1, GPR151, GPRC6A, GRAP2, GRK6, GRN, GTF2I, HFE, HLA-B, HLA-C, HLA-DMA, HLA-DMB, HLA-DQB1,
HLA-DRB1, HLA-DRB4, HLA-G, HMGB1, HMOX1, ICOS, IFNA1, IFNA13, IFNG, IL17A, IL17F, IL18, IL1A, IL1B, IL2, IL22, IL23A, IL2RA, IL32, IL4, IL6, IL6R, IL9, INHBA, IRAK3,
IRF5, ISG20, KDR, KLRC1, KLRC2, KLRD1, KRT20, LCN2, LEP, LGALS8, LGR6, LPAR3, LUM, MAP3K7, MAPK1, MAPK14, MAS1, MEFV, MGP, MRGPRX1, MRGPRX3, MRGPRX4, MS4A1, MT-CO2, MTOR,
MTX1, NCF1, NFE2L2, NLRP3, NOS3, NR3C1, NRP1, NT5C1A, NT5E, OXER1, PADI4, PDLIM7, PLAU, POLDIP2, POLR1G, POMC, PRC1, PRF1, PRL, PSIP1, PSMB9, PTGS2, PTPN22, RARRES2, RBM45,
RNF19A, RNPC3, RO60, S100A1, S100B, SAA1, SELL, SEMA3A, SERPINA1, SFRP1, SNRPD1, SOAT1, SOX13, SPTA1, TG, TLR4, TNF, TNFAIP3, TNFRSF13B, TNFRSF1A, TNFSF13, TNFSF13B, TNP1, TPMT, TPO,
TRAF1, TRIM21, TTN, TWIST1, TYK2, VCAM1, VDR, VEGFA, VIL1, VIP, WNT5A, XRCC6
